Curated Gene Ontology annotations of one organism
Evidence codes: EXP inferred from experiment; IDA direct assay; IMP mutant phenotype; ISS sequence or structural similarity

adhesion to host cell via type IV pili (biological process, GO:0052001)
- pilF (Type IV pili, pilus assembly protein): involved in, IMP PMID:18426883

glycerol metabolic process (biological process, GO:0006071)
- glpK (Glycerol kinase): involved in, ISS

peptide metabolic process (biological process, GO:0006518)
- FTN_0700 (L-Ala-D/L-Glu epimerase): involved in, IDA PMID:22392983

deoxyribonuclease I activity (molecular function, GO:0004530)
- cas12a (CRISPR-associated endonuclease Cas12a): enables, EXP PMID:28431230

glycerol kinase activity (molecular function, GO:0004370)
- glpK: enables, ISS

magnesium ion binding (molecular function, GO:0000287)
- FTN_0700: enables, IDA PMID:22392983

protein histidine kinase activity (molecular function, GO:0004673)
- bfpK (Probable sensor histidine kinase BfpK): enables, ISS

protein homodimerization activity (molecular function, GO:0042803)
- hemF (Oxygen-dependent coproporphyrinogen-III oxidase): enables, ISS

racemase and epimerase activity (molecular function, GO:0016854)
- FTN_0700: enables, IDA PMID:22392983

host cell cytoplasm (cellular component, GO:0030430)
- FTN_1312 (Uncharacterized protein): part of, IDA PMID:25158041
- iglA (Intracellular growth locus protein A): part of, IDA PMID:25158041
- FTN_1317 (Uncharacterized protein): part of, IDA PMID:25158041
- iglB (Intracellular growth locus protein B): part of, IDA PMID:25158041
- FTN_1311 (Type VI lipoprotein IgE-like C-terminal domain-containing protein): part of, IDA PMID:25158041
- pdpC (Uncharacterized protein): part of, IDA PMID:25158041
- iglD (Intracellular growth locus protein D): part of, IDA PMID:25158041
- pdpA (PdpA): part of, IDA PMID:25158041
- iglC (Intracellular growth locus protein C): part of, IDA PMID:25158041

symbiont cell surface (cellular component, GO:0106139)
- FTN_1312: part of, IDA PMID:25158041
- FTN_1317: part of, IDA PMID:25158041
- FTN_1320 (Uncharacterized protein): part of, IDA PMID:25158041
- FTN_1311: part of, IDA PMID:25158041
- iglD: part of, IDA PMID:25158041
- pdpA: part of, IDA PMID:25158041
- iglC: part of, IDA PMID:25158041

Organism: Francisella tularensis subsp. novicida U112
